microRNA set: regulation of calcium ion-dependent exocytosis
Species: Homo sapiens
Database: miEAA, miRPathDB GO Biological process mature

microRNAs (3):
hsa-miR-378a-3p, hsa-miR-4638-3p, hsa-miR-7159-5p
